Organism: Homo sapiens
Source: DisGeNET, all sources
Class: Neoplastic Process

Score 0.3 or more (4):
- BMPR1A (bone morphogenetic protein receptor type 1A)
- SMAD4 (SMAD family member 4)
- ENG (endoglin)
- PTEN (phosphatase and tensin homolog)

Score below 0.1, mostly text-mined (44):
- CRP (C-reactive protein)
- ACVRL1 (activin A receptor like type 1)
- IL1B (interleukin 1 beta)
- PTGS2 (prostaglandin-endoperoxide synthase 2)
- STK11 (serine/threonine kinase 11)
- IL6 (interleukin 6)
- MBL2 (mannose binding lectin 2)
- MUTYH (mutY DNA glycosylase)
- SLPI (secretory leukocyte peptidase inhibitor)
- TLR2 (toll like receptor 2)
- ADA (adenosine deaminase)
- APC (APC regulator of Wnt signaling pathway)
- BCS1L (BCS1 ubiquinol-cytochrome c reductase complex chaperone)
- BMP2 (bone morphogenetic protein 2)
- BMPR2 (bone morphogenetic protein receptor type 2)
- CASP1 (caspase 1)
- CDKN1B (cyclin dependent kinase inhibitor 1B)
- CDX2 (caudal type homeobox 2)
- CTNNB1 (catenin beta 1)
- DCC (DCC netrin 1 receptor)
- ELAVL1 (ELAV like RNA binding protein 1)
- HPT (hypoparathyroidism)
- HTC2 (hypertrichosis 2 (generalized, congenital))
- PDX1 (pancreatic and duodenal homeobox 1)
- SMAD5 (SMAD family member 5)
- MUC5AC (mucin 5AC, oligomeric mucus/gel-forming)
- MYH11 (myosin heavy chain 11)
- PIK3CA (phosphatidylinositol-4,5-bisphosphate 3-kinase catalytic subunit alpha)
- PIK3CB (phosphatidylinositol-4,5-bisphosphate 3-kinase catalytic subunit beta)
- PIK3CD (phosphatidylinositol-4,5-bisphosphate 3-kinase catalytic subunit delta)
- PIK3CG (phosphatidylinositol-4,5-bisphosphate 3-kinase catalytic subunit gamma)
- PMS2 (PMS1 homolog 2, mismatch repair system component)
- PTCH1 (patched 1)
- SAG (S-antigen visual arrestin)
- TGFA (transforming growth factor alpha)
- TLR4 (toll like receptor 4)
- TNF (tumor necrosis factor)
- TP53 (tumor protein p53)
- SMUG1 (single-strand-selective monofunctional uracil-DNA glycosylase 1)
- GREM1 (gremlin 1, DAN family BMP antagonist)
- MBL3P (mannose-binding lectin family member 3, pseudogene)
- CRELD2 (CRELD disulfide isomerase 2)
- CDC73 (cell division cycle 73)
- HHT3 (Osler-Rendu-Weber syndrome 3)

Disease: Juvenile polyposis syndrome
UMLS: C0345893
